# normal chromosome morphology

Organism: Schizosaccharomyces pombe
Source: PomBase single-locus phenotype annotations

A physical cellular phenotype observed in the vegetative growth phase of the life cycle in which the size, shape, and structure of one or more chromosomes are normal.

Genes whose perturbation gives this phenotype (1):
- ssp1 (calcium/calmodulin-dependent (CaMKK) protein kinase Ssp1): ssp1-31 (unknown, Not assayed or wild type, gel electrophoresis) PMID:7628434; ssp1-11 (unknown, Not assayed or wild type, gel electrophoresis) PMID:7628434; ssp1-12 (unknown, Not assayed or wild type, gel electrophoresis) PMID:7628434; 1 more

Identifier: FYPO:0002525
Synonyms: normal chromosome morphology during vegetative growth
Parent terms: is a normal subcellular component during vegetative growth
